Impaired glucose tolerance
Homo sapiens, DisGeNET, all sources

UMLS: C0271650
Class: Disease or Syndrome

Score 0.3 or more (25):
- LEP (leptin)
- LEPR (leptin receptor)
- INS (insulin)
- INSR (insulin receptor)
- SIRT1 (sirtuin 1)
- CD36 (CD36 molecule (CD36 blood group))
- IKBKB (inhibitor of nuclear factor kappa B kinase subunit beta)
- AGT (angiotensinogen)
- NR5A2 (nuclear receptor subfamily 5 group A member 2)
- NONO (non-POU domain containing octamer binding)
- PRKAA1 (protein kinase AMP-activated catalytic subunit alpha 1)
- PRKAA2 (protein kinase AMP-activated catalytic subunit alpha 2)
- RARRES2 (retinoic acid receptor responder 2)
- METRNL (meteorin like, glial cell differentiation regulator)
- MIR34A (microRNA 34a)
- CYP1B1 (cytochrome P450 family 1 subfamily B member 1)
- FRK (fyn related Src family tyrosine kinase)
- GPX4 (glutathione peroxidase 4)
- MT-ATP6 (mitochondrially encoded ATP synthase 6)
- SLC12A2 (solute carrier family 12 member 2)
- XBP1 (X-box binding protein 1)
- RAPGEF3 (Rap guanine nucleotide exchange factor 3)
- LAMTOR5 (late endosomal/lysosomal adaptor, MAPK and MTOR activator 5)
- PRDX4 (peroxiredoxin 4)
- NEIL1 (nei like DNA glycosylase 1)

Score 0.1 to 0.3 (45):
- SCD (stearoyl-CoA desaturase)
- AGTR1 (angiotensin II receptor type 1)
- PRDX3 (peroxiredoxin 3)
- COQ2 (coenzyme Q2, polyprenyltransferase)
- PLAC8 (placenta associated 8)
- PLEKHS1 (pleckstrin homology domain containing S1)
- SLC27A1 (solute carrier family 27 member 1)
- ESR1 (estrogen receptor 1)
- PAX6 (paired box 6)
- HFE (homeostatic iron regulator)
- HNF1B (HNF1 homeobox B)
- MLXIPL (MLX interacting protein like)
- LMNA (lamin A/C)
- SLC40A1 (solute carrier family 40 member 1)
- ALAS2 (5'-aminolevulinate synthase 2)
- ATM (ATM serine/threonine kinase)
- BMP2 (bone morphogenetic protein 2)
- CAV1 (caveolin 1)
- ELN (elastin)
- GCG (glucagon)
- GCK (glucokinase)
- GLP1R (glucagon like peptide 1 receptor)
- IGF1 (insulin like growth factor 1)
- IL6 (interleukin 6)
- LRP6 (LDL receptor related protein 6)
- MT-TL1 (mitochondrially encoded tRNA leucine 1 (UUA/G))
- PPARG (peroxisome proliferator activated receptor gamma)
- RBP4 (retinol binding protein 4)
- SIM1 (SIM bHLH transcription factor 1)
- SLC2A4 (solute carrier family 2 member 4)
- TCF7L2 (transcription factor 7 like 2)
- TNF (tumor necrosis factor)
- WT1 (WT1 transcription factor)
- AIP (AHR interacting HSP90 co-chaperone)
- USP8 (ubiquitin specific peptidase 8)
- ADIPOQ (adiponectin, C1Q and collagen domain containing)
- POLG2 (DNA polymerase gamma 2, accessory subunit)
- RETN (resistin)
- NSD1 (nuclear receptor binding SET domain protein 1)
- EHMT1 (euchromatic histone lysine methyltransferase 1)
- APOA5 (apolipoprotein A5)
- NSMCE2 (NSE2 SUMO ligase component of SMC5/6 complex)
- MAFA (MAF bZIP transcription factor A)
- ZGLP1 (zinc finger GATA like protein 1)
- LOC102723407 (immunoglobulin heavy variable 4-38-2-like)

Score below 0.1, mostly text-mined (526):
IFNG, PPARGC1A, CRP, FOXO1, GIP, MAP6, ABCC8, GH1, SLC2A2, HNF1A, DPP4, HIF1A, IAPP, PDX1, KCNJ11, ANGPTL8, BGLAP, ACE, NR3C1, AKT1, APOB, APOE, CYP19A1, HNF4A, ICAM1,
MC4R, NR3C2, POMC, PPARA, PPARD, SELENOP, TLR4, WFS1, CAPN10, FGF21, FETUB, ADIPOR2, SLC30A8, AGRP, GHSR, GPT, IDE, IGFBP3, IRS1, LPL, MYD88, SERPINE1, ENPP1, PIN1, SHBG,
SOD1, UCP1, NR1I2, ADIPOR1, ANGPTL4, ACE2, PCSK9, PERCC1, ADA, ADM, ADRB2, ADRB3, APOA1, APP, ARG2, ATF3, BTC, CD14, CD59, CD68, CETP, COMT, MAPK14, DBP, DECR1,
EDN1, FABP2, G6PC1, GAD1, GAS6, GCGR, GFER, GHR, FFAR1, HSPA1A, HSPA1B, IGF1R, IL1R1, IL10, ITGAX, LCN2, LECT2, LIPC, MTNR1B, NFIL3, NOS3, NPY, P2RX7, PAK1, PCBD1,
PIK3CG, PKM, PLA2G1B, PRKCZ, PRL, PSEN1, PTPN1, RELA, REN, CCL5, SI, SLN, SREBF2, SYT1, TCF7, TNFRSF1B, UCP3, FGF23, IRS2, MGAM, SOCS3, GDF15, NOD1, TXNIP, IGF2BP2,
BRD7, GAL, FEV, SLC30A10, NCOA5, TNMD, GORASP1, WNK1, KISS1R, FFAR4, MIR126, MIR21, CCR2, NAT2, AAVS1, ABCA1, ACVR2B, ADH1B, ADH1C, ADK, ADRA2B, AGER, AKT2, ALAS1, ALB,
ALDH2, AMPD2, BIN1, ANGPT2, ANPEP, APOC1, APOC2, APRT, AQP9, AR, ABCC6, ARNT, ATP5PF, AVP, AVPR1A, BCR, BDNF, BPI, BRCA1, KLF9, C3, CACNA1E, CASP2, CASP8, CASQ1,
CASR, CBR1, CD6, MS4A1, CDH11, CFTR, CISH, CLU, CNR1, COPA, CRAT, CRK, CRY1, CSHL1, CST3, CTRL, CTSD, CTSL, CYBA, DCN, DDOST, DYNC1H1, DNMT1, DNMT3A, ATN1,
DUSP6, EDNRA, EGFR, EIF5A, ELANE, SERPINB1, EPAS1, EPO, ERN1, ESR2, PTK2B, FCGR3A, FCGR3B, GPC4, FGL1, FOXC1, FOXO3, FN1, FXN, MTOR, NR5A1, G6PD, GAD2, GATA6, GBA1,
GBA1LP, GCKR, GFAP, GGT1, GIPR, GLI3, GOT1, CMKLR2, UTS2R, GPER1, GPR35, FFAR2, GRB10, GSTP1, HBA1, HBA2, HCRT, HHEX, HK2, HLA-B, HLA-DMA, HLA-DMB, HLA-DQB1, HLF, HMOX1,
HSD11B1, HSD11B2, HSPD1, IGFALS, IGFBP1, IGFBP2, IGFBP5, IL1A, IL1B, IL1RN, CXCL8, IL13, INPPL1, IRF4, IRF5, ITIH1, KCNJ13, L1CAM, LDLR, LGALS3, LHX1, LIF, LIPE, LPA, LPP,
LUM, SMAD7, MC3R, MFAP1, MIA2, MSR1, MTTP, MYLK, NCAM1, NEU1, NEUROD1, SLC11A2, NUCB2, OGN, OLR1, OPA1, P2RX5, PAK3, PAX4, PCNT, PCSK1, SERPINF1, PGC, PGR, PIK3CA,
PIK3CB, PIK3CD, PIN4, PLIN1, PON1, PON2, PPBP, PPP1R3A, PTPA, PPY, SRGN, PRKAB1, PRKCA, PRKCB, MAPK1, MAPK3, MAPK7, MAPK8, PRLR, PROX1, PSEN2, PTPRN, PTPRN2, RAC1, RAG1,
RAP1A, RARA, BRD2, ROS1, RPS6KB1, RYR2, S100A9, SAT1, CCL2, CCL4, SELE, SFRP5, SGK1, SCG5, ST3GAL2, SLC2A1, SLC2A3, SLC5A1, SLC5A2, SLC18A2, SMARCA4, SST, STAT3, STAT4, STX1A,
STX4, TAC1, TGFB1, TGM2, THBS1, THY1, KLF10, TLR2, TNFRSF1A, TP53, CRISP2, UCHL1, UCP2, VCAM1, VEGFA, VLDLR, VPREB1, LAT2, YWHAZ, CXCR4, AIMP2, NR4A3, CSRP3, PICALM, NCK2,
CUL4B, KLF11, DGAT1, TNFSF14, TNFSF12, TNFSF10, DLK1, CES2, CCN4, KAT2B, SGPL1, ARTN, USP14, ADGRG1, GPR55, ASIC3, CD163, GRAP2, MAP4K4, GAL3ST1, SETD1A, ARHGEF11, MFN2, FGF19, SRA1,
NAMPT, TSHZ1, PRG4, APBB3, TFG, PRMT5, SLC35A1, OLFM4, AHSA1, CAMKK2, OGA, USP19, GPR83, UTS2, RIPK3, ACOT7, SIRT2, PHLPP2, LPIN1, PLCB1, CLEC16A, SIRT3, TARDBP, NNT, PADI4,
BACE1, SDF2L1, RNF19A, SH2B1, POLDIP2, PHGDH, NUPR1, BSCL2, GLS2, DISC1, SERP1, RABGEF1, SETD2, SENP1, RMC1, NOX4, NEUROG3, TAS2R13, PRLH, CYB5R4, SCLY, SIRT6, SELENOT, GHRL, ARID4B,
GPR84, FAM3B, TREM2, TERF2IP, KRT20, ROBO4, CASZ1, CDKAL1, RCBTB1, ZDHHC7, PELI1, METTL14, TRIB3, HAMP, G6PC2, PCTP, SLC25A19, CARD9, NUCKS1, FNDC4, METRN, TRPM8, FTO, LIN28A, PTGES2,
MOGAT2, SPX, SPZ1, INSM2, STARD13, RSAD2, PRRT2, SLC46A1, DBA2, NLRP3, C1QTNF5, C1QTNF7, OSCP1, SLCO6A1, KLF14, TRPM6, CD300LF, CILP2, PTPRVP, PLB1, ERFE, MLKL, CRTC2, PRSS55, SMTNL1,
TPCN2, CERS6, PGP, SLC9C1, C1QTNF9, GOLGA6A, GSTK1, KCP, MALAT1, MIR106B, MIR107, MIR130A, MIR155, MIR15A, MIR221, MIR223, MIR27B, TNFSF12-TNFSF13, PLIN5, MIR323A, MIR375, MIR423, MIR486-1, MIR802, PLUT,
CST12P
